# Pan leukocyte, Brain

Organism: Mus musculus
Source: CellMarker 2.0
Tissue: Brain
Condition: normal

Marker genes (1):
- Ptprc (protein tyrosine phosphatase receptor type C): experiment (PMID 32791884)

Papers: No Evidence for Erythro-Myeloid Progenitor-Derived Vascular Endothelial Cells in Multiple Organs. Circulation research 2020 (PMID 32791884)
